Organism: Homo sapiens
Source: miEAA, GO Annotations indirect mature

microRNAs (66):
- hsa-miR-205-3p
- hsa-miR-3942-3p
- hsa-miR-5100
- hsa-miR-6737-5p
- hsa-miR-3666
- hsa-miR-302d-3p
- hsa-miR-1237-5p
- hsa-miR-302a-3p
- hsa-miR-520a-3p
- hsa-miR-4488
- hsa-miR-509-3p
- hsa-miR-520b-3p
- hsa-miR-3129-5p
- hsa-miR-301b-3p
- hsa-miR-342-5p
- hsa-miR-6846-5p
- hsa-miR-520c-3p
- hsa-miR-302b-3p
- hsa-miR-302c-3p
- hsa-miR-6819-5p
- hsa-miR-525-5p
- hsa-miR-302e
- hsa-miR-608
- hsa-miR-4664-5p
- hsa-miR-4447
- hsa-miR-520d-3p
- hsa-miR-519a-3p
- hsa-miR-98-5p
- hsa-miR-6762-5p
- hsa-miR-6747-5p
- hsa-miR-4640-5p
- hsa-miR-19a-3p
- hsa-let-7e-5p
- hsa-miR-101-3p
- hsa-miR-6812-5p
- hsa-miR-130b-3p
- hsa-miR-508-5p
- hsa-miR-1180-5p
- hsa-miR-4472
- hsa-miR-6890-5p
- hsa-miR-6073
- hsa-miR-6845-5p
- hsa-miR-4697-5p
- hsa-miR-4257
- hsa-miR-372-3p
- hsa-miR-4651
- hsa-miR-199a-3p
- hsa-miR-4506
- hsa-miR-8062
- hsa-miR-199b-3p
- hsa-miR-519b-3p
- hsa-miR-301a-3p
- hsa-miR-432-3p
- hsa-miR-7114-3p
- hsa-miR-144-3p
- hsa-miR-19b-3p
- hsa-miR-4726-5p
- hsa-miR-6848-5p
- hsa-miR-130a-3p
- hsa-miR-4764-5p
- hsa-miR-373-3p
- hsa-miR-520e-3p
- hsa-miR-519c-3p
- hsa-miR-4295
- hsa-miR-454-3p
- hsa-miR-520a-5p

microRNA set: protoheme IX farnesyltransferase activity (GO:0008495)
